Smooth muscle cell, Heart
Mus musculus, CellMarker 2.0

Cell Ontology: CL:0000192
Papers: Mouse HSA+ immature cardiomyocytes persist in the adult heart and expand after ischemic injury. PLoS biology 2019 (PMID 31246945) | Single-Cell RNA Sequencing Identifies Intra-Graft Population Heterogeneity in Acute Heart Allograft Rejection in Mouse. Frontiers in immunology 2022 (PMID 35222420)
Tissue: Heart
Condition: normal

Marker genes (2):
- Mylk (myosin, light polypeptide kinase): experiment (PMID 35222420)
- PDGFrβ: experiment (PMID 31246945)
